microRNA set: Atp1b3
Species: Mus musculus
Database: miEAA, NPInter mature

microRNAs (14):
mmu-miR-339-3p mmu-miR-22-3p mmu-miR-1197-3p mmu-miR-1933-3p mmu-miR-761 mmu-miR-1892 mmu-miR-1906 mmu-miR-709 mmu-miR-182-5p mmu-miR-1894-3p mmu-miR-1934-5p mmu-miR-1966-5p mmu-miR-298-5p mmu-miR-328-3p
